# mmu-miR-219a-2-3p

Organism: Mus musculus
Source: DIANA-TarBase v9

Targets supported by HITS-CLIP (1):
- Tars1 (threonyl-tRNA synthetase 1)
